Organism: Homo sapiens
Source: Enrichr library BioPlex 2017
Set type: proteins that physically interact with the named protein or belong to its complex
Resource: http://bioplex.hms.harvard.edu/

Genes (14):
- PPP6R2 (protein phosphatase 6 regulatory subunit 2)
- TRMT2A (tRNA methyltransferase 2A)
- MTCL1 (microtubule crosslinking factor 1)
- ANKRD28 (ankyrin repeat domain 28)
- PLK2 (polo like kinase 2)
- NOTCH2 (notch receptor 2)
- CDKN2C (cyclin dependent kinase inhibitor 2C)
- NOTCH1 (notch receptor 1)
- PPP6R1 (protein phosphatase 6 regulatory subunit 1)
- NOTCH3 (notch receptor 3)
- PPP6R3 (protein phosphatase 6 regulatory subunit 3)
- PPP6C (protein phosphatase 6 catalytic subunit)
- HIF1AN (hypoxia inducible factor 1 subunit alpha inhibitor)
- USP10 (ubiquitin specific peptidase 10)

Gene list: ANKRD44
